# PD021959

Organism: Homo sapiens
Source: Probes & Drugs

Targets (17):
- HSD17B10 (hydroxysteroid 17-beta dehydrogenase 10): biochemical pActivity 4.85
- CYP3A4 (cytochrome P450 family 3 subfamily A member 4): biochemical pActivity 4.7
- ALOX5 (arachidonate 5-lipoxygenase): inhibitor; biochemical pActivity 7.05; cellular pActivity 7.05
- KMT2A (lysine methyltransferase 2A): biochemical pActivity 4.43
- RECQL (RecQ like helicase): biochemical pActivity 4.55
- LEF: biochemical pActivity 4.5
- MAPT (microtubule associated protein tau): biochemical pActivity 4.8
- ALOX15B (arachidonate 15-lipoxygenase type B): cellular pActivity 6.3
- ALOX12 (arachidonate 12-lipoxygenase, 12S type): biochemical pActivity 4.9
- HPGD (15-hydroxyprostaglandin dehydrogenase): biochemical pActivity 4.55
- ALOX15 (arachidonate 15-lipoxygenase): biochemical pActivity 6.4
- MEN1 (menin 1): biochemical pActivity 4.43
- CYP2C19 (cytochrome P450 family 2 subfamily C member 19): biochemical pActivity 5.2
- CYP2D6 (cytochrome P450 family 2 subfamily D member 6 (gene/pseudogene)): biochemical pActivity 4.9
- CYP1A2 (cytochrome P450 family 1 subfamily A member 2): biochemical pActivity 6.6
- CYP2C9 (cytochrome P450 family 2 subfamily C member 9): biochemical pActivity 4.8
- KDM4E (lysine demethylase 4E): biochemical pActivity 4.65
